# autosomal recessive spinocerebellar ataxia with axonal neuropathy 3

Organism: Drosophila melanogaster
Source: Alliance of Genome Resources disease annotations
Evidence codes: IEA electronic annotation

An autosomal recessive cerebellar ataxia characterized by onset of slowly progressive axonal peripheral neuropathy in the first decade of life, evident in distal muscle weakness and atrophy and distal sensory impairment, followed by cerebellar ataxia and atrophy that has material basis in homozygous or compound heterozygous mutation in the COA7 gene on chromosome 1p32.3.

Associated genes (1):
- Coa7 (Cytochrome c oxidase assembly factor 7): implicated, CEA (P{GD8140}unspecified) PMID:29718187; CEA (P{TRiP.HMJ22518}unspecified) PMID:29718187 | implicated via orthology, IEA based on COA7 (Hsa)

Identifier: DOID:0070465
Synonyms: COA7-RELATED CONDITION; SCAN3; spinocerebellar ataxia with axonal neuropathy 3; spinocerebellar ataxia with axonal neuropathy type 3
Parent terms: is a Autosomal Recessive Spinocerebellar Ataxia with Axonal Neuropathy
